Organism: Rattus norvegicus
Source: Gene Ontology annotations
Aspect: biological process
Evidence codes: IBA biological aspect of ancestor; IDA direct assay; IEA electronic annotation; IMP mutant phenotype; ISO sequence orthology; ISS sequence or structural similarity; TAS traceable author statement

Genes annotated directly (27):
- Rgs7 (regulator of G-protein signaling 7): acts upstream of or within, ISO | involved in, IDA PMID:10092682; IEA
- Arrb1 (arrestin, beta 1): acts upstream of or within, ISO | involved in, TAS PMID:12519791; TAS PMID:14519533; IDA PMID:1517224; IEA
- Dynlt1 (dynein light chain Tctex-type 1): involved in, ISS; ISO
- Usp33 (ubiquitin specific peptidase 33): involved in, IBA; IEA; ISO
- Rgs11 (regulator of G-protein signaling 11): involved in, TAS PMID:9315921; IEA
- Frmpd1 (FERM and PDZ domain containing 1): involved in, IEA; ISO
- Git1 (GIT ArfGAP 1): involved in, IDA PMID:9826657; IBA
- Rgs14 (regulator of G-protein signaling 14): involved in, IDA PMID:11976690; IEA; IBA
- Zdhhc3 (zDHHC palmitoyltransferase 3): involved in, IBA; ISO
- Rgs10 (regulator of G-protein signaling 10): involved in, TAS PMID:9315921; IEA
- Adcyap1 (adenylate cyclase activating polypeptide 1): involved in, ISS; ISO
- Kctd8 (potassium channel tetramerization domain containing 8): acts upstream of or within, ISO | involved in, IBA; IEA
- Slc24a4 (solute carrier family 24 member 4): acts upstream of, ISO
- Kctd12 (potassium channel tetramerization domain containing 12): acts upstream of or within, ISO | involved in, IBA; IEA
- Arrb2 (arrestin, beta 2): acts upstream of or within, ISO | involved in, IDA PMID:1517224; IEA
- Plcb1 (phospholipase C beta 1): involved in, ISS; IEA; ISO
- Itgb1 (integrin subunit beta 1): involved in, IMP PMID:17157995; IEA
- Grk5: involved in, IMP PMID:8626574
- Rgs19 (regulator of G-protein signaling 19): involved in, TAS PMID:9571244
- Rgs9 (regulator of G-protein signaling 9): involved in, IDA PMID:9765512; IEA
- Gpr158: involved in, ISS; ISO
- Usp20 (ubiquitin specific peptidase 20): involved in, IBA; IEA; ISO
- Gpsm1 (G-protein signaling modulator 1): involved in, IMP PMID:10559191
- Itgb3 (integrin subunit beta 3): involved in, IMP PMID:17157995; IEA
- Tulp3 (TUB like protein 3): acts upstream of or within, ISO | involved in, IEA; ISO
- Kctd16 (potassium channel tetramerization domain containing 16): acts upstream of or within, ISO | involved in, IEA
- Zdhhc7 (zDHHC palmitoyltransferase 7): involved in, ISS; IBA; ISO

Genes annotated directly: acts upstream of or within, ISO (5):
Ric8b, Phf24, Homer2, Tub, Rgs18

Genes annotated directly: involved in, IBA (4):
Git2, Kctd12b, Rgs12, Zdhhc25

Genes annotated directly: involved in, IEA (6):
- Pdc (phosducin)
- Pdcl (phosducin like)
- Ramp1 (receptor activity modifying protein 1)
- Ramp2 (receptor activity modifying protein 2)
- Ramp3 (receptor activity modifying protein 3)
- Rgs6 (regulator of G-protein signaling 6)

Further genes annotated to more specific terms (141):
- Abhd6 (abhydrolase domain containing 6, acylglycerol lipase)
- Ackr5 (atypical chemokine receptor 5)
- Acp3 (acid phosphatase 3)
- Ada (adenosine deaminase)
- Adam17 (ADAM metallopeptidase domain 17)
- Adm (adrenomedullin)
- Adora1 (adenosine A1 receptor)
- Adrb1 (adrenoceptor beta 1)
- Adrb2 (adrenoceptor beta 2)
- Agrp (agouti related neuropeptide)
- Aipl1 (AIP like 1 HSP90 co-chaperone)
- Alk (ALK receptor tyrosine kinase)
- Apln (apelin)
- Aplnr (apelin receptor)
- Aplp1 (amyloid beta precursor like protein 1)
- App (amyloid beta precursor protein)
- Arr3 (arrestin 3)
- Arrdc3 (arrestin domain containing 3)
- Asip (agouti signaling protein)
- Atp2b4 (ATPase plasma membrane Ca2+ transporting 4)
- Becn2 (beclin 2)
- Bicd1 (BICD cargo adaptor 1)
- C3 (complement C3)
- Calca (calcitonin-related polypeptide alpha)
- Camk2a (calcium/calmodulin-dependent protein kinase II alpha)
- Cav2 (caveolin 2)
- Ccl5 (C-C motif chemokine ligand 5)
- Chga (chromogranin A)
- Cntn2 (contactin 2)
- Crhr2 (corticotropin releasing hormone receptor 2)
- Crtc3 (CREB regulated transcription coactivator 3)
- Cry1 (cryptochrome circadian regulator 1)
- Dnm1 (dynamin 1)
- Dnm2 (dynamin 2)
- Drd2 (dopamine receptor D2)
- Drd3 (dopamine receptor D3)
- Dtnbp1 (dystrobrevin binding protein 1)
- Ece1 (endothelin converting enzyme 1)
- Edn1 (endothelin 1)
- ENSRNOG00000063241
- F2 (coagulation factor II, thrombin)
- Fgf8 (fibroblast growth factor 8)
- Gabrb3 (gamma-aminobutyric acid type A receptor subunit beta 3)
- Gas2l2 (growth arrest-specific 2 like 2)
- Gipr (gastric inhibitory polypeptide receptor)
- Gnai2 (G protein subunit alpha i2)
- Gper1
- Gpr27
- Gprasp1
- Grk1
- Grk2
- Grk3
- Grk4
- Grk6
- Grm5 (glutamate metabotropic receptor 5)
- Grp (gastrin releasing peptide)
- Gsk3a (glycogen synthase kinase 3 alpha)
- Gtf2h2 (general transcription factor IIH subunit 2)
- Gucy2e (guanylate cyclase 2E)
- Hif1a (hypoxia inducible factor 1 subunit alpha)
- Inpp5a (inositol polyphosphate-5-phosphatase A)
- Klk14 (kallikrein related-peptidase 14)
- Klk5 (kallikrein related-peptidase 5)
- Klk6 (kallikrein related-peptidase 6)
- Lrp1 (LDL receptor related protein 1)
- Lrp1b (LDL receptor related protein 1B)
- Lrp2 (LDL receptor related protein 2)
- Lrrk2 (leucine-rich repeat kinase 2)
- Ly6g6e (lymphocyte antigen 6 family member G6E)
- Mgll (monoglyceride lipase)
- Mgrn1 (mahogunin ring finger 1)
- Mir1 (microRNA 1)
- Mir101-2 (microRNA 101-2)
- Mir101a (microRNA 101a)
- Mir1a-1 (microRNA 1a-1)
- Mir20a (microRNA 20a)
- Mir30e (microRNA 30e)
- Mrap (melanocortin 2 receptor accessory protein)
- Mrap2 (melanocortin 2 receptor accessory protein 2)
- Myh9 (myosin, heavy chain 9)
- Necab2 (N-terminal EF-hand calcium binding protein 2)
- Nos1 (nitric oxide synthase 1)
- Nrxn1 (neurexin 1)
- Oprl1 (opioid related nociceptin receptor 1)
- Oprm1 (opioid receptor, mu 1)
- Padi2 (peptidyl arginine deiminase 2)
- Palm (paralemmin)
- Pde10a (phosphodiesterase 10A)
- Pde2a (phosphodiesterase 2A)
- Pde3a (phosphodiesterase 3A)
- Pde4a (phosphodiesterase 4A)
- Pde4b (phosphodiesterase 4B)
- Pde4d (phosphodiesterase 4D)
- Pde5a (phosphodiesterase 5A)
- Pde6g (phosphodiesterase 6G)
- Pde6h (phosphodiesterase 6H)
- Phb1 (prohibitin 1)
- Pld2 (phospholipase D2)
- Plek (pleckstrin)
- Pomc (proopiomelanocortin)
- Ppp1r9b (protein phosphatase 1, regulatory subunit 9B)
- Ppp3ca (protein phosphatase 3 catalytic subunit alpha)
- Prkca (protein kinase C, alpha)
- Prkcb (protein kinase C, beta)
- Prkd1 (protein kinase D1)
- Prmt5 (protein arginine methyltransferase 5)
- Ptgdr2 (prostaglandin D2 receptor 2)
- Ptger3 (prostaglandin E receptor 3)
- Rack1 (receptor for activated C kinase 1)
- Rgs1 (regulator of G-protein signaling 1)
- Rgs13 (regulator of G-protein signaling 13)
- Rgs16 (regulator of G-protein signaling 16)
- Rgs17 (regulator of G-protein signaling 17)
- Rgs2 (regulator of G-protein signaling 2)
- Rgs21 (regulator of G-protein signaling 21)
- Rgs4 (regulator of G-protein signaling 4)
- Rgs5 (regulator of G-protein signaling 5)
- Rgs8 (regulator of G-protein signaling 8)
- Rho (rhodopsin)
- Rln3 (relaxin 3)
- Rnf113a1 (ring finger protein 113A1)
- Robo1 (roundabout guidance receptor 1)
- Rock1 (Rho-associated coiled-coil containing protein kinase 1)
- Rock2 (Rho-associated coiled-coil containing protein kinase 2)
- Rpgrip1l (Rpgrip1-like)
- Rph3al (rabphilin 3A-like (without C2 domains))
- Sag (S-antigen visual arrestin)
- Serpine1 (serpin family E member 1)
- Sh2b3 (SH2B adaptor protein 3)
- Slc39a14 (solute carrier family 39 member 14)
- Slit2 (slit guidance ligand 2)
- Slit3 (slit guidance ligand 3)
- Snca (synuclein alpha)
- Sstr4 (somatostatin receptor 4)
- Syp (synaptophysin)
- Tmod2 (tropomodulin 2)
- Trem2 (triggering receptor expressed on myeloid cells 2)
- Ubqln2 (ubiquilin 2)
- Ulk4 (unc-51 like kinase 4)
- Vps35 (VPS35 retromer complex component)
- Ywhab (tyrosine 3-monooxygenase/tryptophan 5-monooxygenase activation protein, beta)

GO term: regulation of G protein-coupled receptor signaling pathway
Any process that modulates the frequency, rate or extent of G protein-coupled receptor signaling pathway.
Identifier: GO:0008277
Synonyms: regulation of G protein coupled receptor protein signaling pathway; regulation of G protein coupled receptor protein signalling pathway; regulation of G-protein coupled receptor protein signaling pathway; regulation of G-protein coupled receptor protein signalling pathway; regulation of G-protein-coupled receptor protein signalling pathway; regulation of GPCR protein signaling pathway
Parent terms: is a regulation of signal transduction
Regulates: regulates G protein-coupled receptor signaling pathway
Child terms with annotated genes: regulation of opsin-mediated signaling pathway (5); protein kinase C deactivation (1); negative regulation of G protein-coupled receptor signaling pathway (88); positive regulation of G protein-coupled receptor signaling pathway (52); regulation of dopamine receptor signaling pathway (14); regulation of adenosine receptor signaling pathway (5); regulation of chemokine-mediated signaling pathway (14); regulation of thrombin-activated receptor signaling pathway (6); regulation of adenylate cyclase-inhibiting adrenergic receptor signaling pathway (2); regulation of adenylate cyclase-activating G protein-coupled receptor signaling pathway (30); regulation of angiotensin-activated signaling pathway (4); regulation of phospholipase C-activating G protein-coupled receptor signaling pathway (9); regulation of G protein-coupled receptor internalization (5); regulation of endocannabinoid signaling pathway (3); regulation of opioid receptor signaling pathway (4)
